aspartate carbamoyltransferase activity
Xenopus laevis, Gene Ontology annotations

Catalysis of the reaction: L-aspartate + carbamoyl phosphate = N-carbamoyl-L-aspartate + H+ + phosphate.

Identifier: GO:0004070
Parent terms: is a carboxyl- or carbamoyltransferase activity
Aspect: molecular function
Evidence codes: IEA electronic annotation

Genes annotated directly (1):
- cad.L (carbamoyl-phosphate synthetase 2, aspartate transcarbamylase, and dihydroorotase L homeolog): enables, IEA
